# DOT1L (DOT1 like histone lysine methyltransferase)

Organism: Homo sapiens
Source: ChEA3 tissue library, endocrine glands
Content: genes co-expressed with the factor in samples of this tissue

Co-expressed genes (300):
CAPN15 MYBBP1A MED15 SFR1 CCDC137 AC009299.4 COL27A1 PRMT7 SETD1A WDR81 NRDC LIMD2 RP11-157L3.11 C11orf24 HNRNPUP1 NCOA5 AC011530.4 PITPNB RP11-87C12.2 RPS11P1 OR1N2 RP11-718B12.1 SUMO2P3 RP11-104C4.6 CGAS
RP11-428O23.1 CTD-2568A17.1 CH17-8C20.4 TIMD4 RBMXP2 AC011380.8 LGALS9C GLYAT PTPN5 SPAG11B CHRDL2 UBAP1L NGDN TEDC1 DBR1 RP11-58K22.2 DTNBP1 RNF222 CTRL ESS2 CCDC74BP1 GGNBP2 TMEM150B TCF21 RNF208
CSTL1 CHEK1 TRIM31 CDC42P6 BGLAP AC092610.12 RP11-669B18.1 RP11-75L1.2 SPATA2P1 C8orf82 RP11-613M10.9 RNFT1 MASP2 RP11-378G13.2 DNAJC17 MIER2 FABP3 ACTR3B VHL RP11-216N14.7 BRMS1 CLEC3A IFI27 RP11-815N9.2 SPRED3
EGFL7 RPL37P2 CHIAP2 RP1-217P22.2 GIPR POLE CHCHD2P9 FXR2 CTD-2290C23.1 UGT8 NPDC1 BRDT APOBEC3F TAF10 COA6 SCTR GPX1P2 NPM1P27 SPATA31A7 GRAMD1A TMEM256-PLSCR3 PTPN6 LGMNP1 RP11-15J10.8 PPP1R37
SPAG8 LGALS9 SFXN3 FAM221B CPLX4 HEPHL1 IFI30 DMWD SIN3B CRTAM CRNKL1 SEM1 CDNF RP11-542C16.2 MAN2B2 MAGEA6 RAPSN SLC7A13 TBCB RP11-216M21.1 RPL5P8 CDCA7 FOXO6 BLM SOX7
SETD6 AMER3 PNLIPP1 GPX1P1 LCTL OR51E2 GPR141 SNRPB2 CTD-2331H12.8 TMEM35A TCOF1 MATK USP29 BMS1P17 TNFRSF25 NOS2 RXFP1 NLRP3 NIM1K MCOLN2 PRF1 TUFM SREK1IP1 ATP5F1AP2 PSME2
ERCC2 SHPK PLAAT4 GLUD2 NYAP2 RP11-597D13.7 NDP PLSCR1 LIPT1 GSDMC DCDC1 MIER3 SLC25A13 FBXW9 TZMP1 AC004158.1 OLA1 GHITM AC007192.4 CATSPERG RFLNB PACRG NAP1L6P PSME2P2 FUT2
AC141586.5 PSKH1 ZBTB46 NDOR1 ADCY2 SPAG16 PARVB RBM26 PSMB3 KDM4D ADARB1 MAMSTR UBE2D2 LRRC7 SPART KCNC4 RP1-296G17.3 TRAF7 TESPA1 NLRP12 FBXO16 DHTKD1 ZBTB24 ANKRD16 ACP7
NOS3 SEC31B HPD FBXO24 PKD1P6 KMT5B AC006335.11 CENPU RBM10 PPP1R14B SNX3 SH2D1B RHBDL2 RPL15P2 ZNF574 RPSAP36 OAT ABHD3 RPL29P12 DHX8 ZDHHC16 SLC35E4 DUSP23 ZNHIT6 POLR3A
NIPAL2 AC068522.4 HGS FAM86B3P FDXACB1 BRF2 RP11-531F16.3 POTEF INTS7 NICOL1 ZFYVE19 TM4SF18 ELP4 SNX6 CHTF18 LACTB TPTE2P6 LRFN4 POC1B ASAP1 CDK11B RTEL1 PSMB2 SEC14L5 SFT2D3
TIPE1 MBD4 AC005077.14 SMC6 EPAS1 DGKZ DMPK RP11-190G13.4 MEAF6 RABL6 LRRC74B TRIM73 IGDCC3 PADI4 MANBAL RAD9A HOXB13 ZSCAN2 SREK1 MCM10 DACH2 FRA10AC1 YBX1 CTIF KIAA1549
ARHGAP27 WFDC1 GP6 DDX27 CTD-2369P2.10 SAMD4B FAM50A MMP19 SMTN TIPIN MDP1 FLYWCH2 SRRM1 DPF1 GSDMA SLC7A6 SLC2A4RG NCOR2 NPLOC4 NAF1 DZANK1 KPNA1 DHX34 TRA2B TARS1
